Organism: Homo sapiens
Source: miEAA, GO Annotations indirect mature

microRNAs (104):
hsa-miR-106b-5p, hsa-miR-1224-3p, hsa-miR-1245a, hsa-miR-1267, hsa-miR-129-5p, hsa-miR-130b-3p, hsa-miR-130b-5p, hsa-miR-1343-3p, hsa-miR-138-1-3p, hsa-miR-150-5p, hsa-miR-17-5p, hsa-miR-1827, hsa-miR-183-3p, hsa-miR-18a-5p, hsa-miR-18b-5p, hsa-miR-192-5p, hsa-miR-1976, hsa-miR-204-5p, hsa-miR-20a-5p, hsa-miR-20b-3p, hsa-miR-20b-5p, hsa-miR-211-5p, hsa-miR-215-5p, hsa-miR-216a-5p, hsa-miR-216b-5p,
hsa-miR-23a-5p, hsa-miR-23b-5p, hsa-miR-24-3p, hsa-miR-26b-5p, hsa-miR-3120-5p, hsa-miR-3135b, hsa-miR-3140-3p, hsa-miR-3194-3p, hsa-miR-320a-3p, hsa-miR-34b-3p, hsa-miR-3614-5p, hsa-miR-3652, hsa-miR-367-5p, hsa-miR-3672, hsa-miR-381-3p, hsa-miR-3929, hsa-miR-4279, hsa-miR-4421, hsa-miR-4423-5p, hsa-miR-4427, hsa-miR-4430, hsa-miR-4478, hsa-miR-4524a-3p, hsa-miR-4649-3p, hsa-miR-4680-3p,
hsa-miR-4722-3p, hsa-miR-4722-5p, hsa-miR-4735-3p, hsa-miR-4740-3p, hsa-miR-4753-3p, hsa-miR-4755-5p, hsa-miR-4761-5p, hsa-miR-485-5p, hsa-miR-498-5p, hsa-miR-5006-3p, hsa-miR-5187-3p, hsa-miR-519d-3p, hsa-miR-5571-5p, hsa-miR-5690, hsa-miR-5691, hsa-miR-5693, hsa-miR-5699-3p, hsa-miR-623, hsa-miR-640, hsa-miR-6500-3p, hsa-miR-6501-5p, hsa-miR-6513-3p, hsa-miR-665, hsa-miR-6727-3p, hsa-miR-6734-3p,
hsa-miR-6742-3p, hsa-miR-6746-5p, hsa-miR-6747-3p, hsa-miR-6748-3p, hsa-miR-6771-5p, hsa-miR-6778-3p, hsa-miR-6783-3p, hsa-miR-6787-3p, hsa-miR-6790-3p, hsa-miR-6805-3p, hsa-miR-6808-5p, hsa-miR-6814-5p, hsa-miR-6817-3p, hsa-miR-6821-3p, hsa-miR-6852-5p, hsa-miR-6864-3p, hsa-miR-6873-3p, hsa-miR-6884-5p, hsa-miR-6885-3p, hsa-miR-6893-5p, hsa-miR-7160-5p, hsa-miR-744-3p, hsa-miR-769-5p, hsa-miR-8055, hsa-miR-8079,
hsa-miR-93-5p, hsa-miR-939-3p, hsa-miR-940, hsa-miR-99a-5p

microRNA set: toxin metabolic process (GO:0009404)
